cGMP-stimulated cyclic-nucleotide phosphodiesterase activity (GO:0004118)
Mus musculus, miEAA, GO Annotations indirect mature

microRNAs (5):
- mmu-miR-23a-3p
- mmu-miR-23b-3p
- mmu-miR-297a-5p
- mmu-miR-541-5p
- mmu-miR-7b-5p
